GO term: optokinetic behavior
Species: Macaca mulatta
Database: Gene Ontology annotations
Description: The behavior of an organism pertaining to movement of the eyes and of objects in the visual field, as in nystagmus.
Identifier: GO:0007634
Synonyms: optokinetic behaviour
Parent terms: is a visual behavior
Aspect: biological process
Evidence codes: IEA electronic annotation

Genes annotated directly (2):
- HOXA1 (homeobox A1): involved in, IEA
- OPN4 (opsin 4): involved in, IEA
